# rRNA methylation

Organism: Bos taurus
Source: Gene Ontology annotations
Aspect: biological process
Evidence codes: IBA biological aspect of ancestor; IEA electronic annotation; ISS sequence or structural similarity

The posttranscriptional addition of methyl groups to specific residues in an rRNA molecule.

Genes annotated directly (9):
- DIMT1 (DIM1 rRNA methyltransferase and ribosome maturation factor): involved in, ISS; IBA
- FBL (fibrillarin): involved in, IBA
- FTSJ3 (FtsJ RNA 2'-O-methyltransferase 3): involved in, IEA; IBA
- METTL5 (methyltransferase 5, N6-adenosine): involved in, IEA
- MRM1 (mitochondrial rRNA methyltransferase 1): involved in, IEA
- TFB1M (transcription factor B1, mitochondrial): involved in, ISS; IBA; IEA
- TFB2M (transcription factor B2, mitochondrial): involved in, IBA
- TRMT112 (tRNA methyltransferase activator subunit 11-2): involved in, ISS
- ZCCHC4 (zinc finger CCHC-type containing 4): involved in, IEA; ISS; IBA

Further genes annotated to more specific terms (7):
BUD23, EMG1, FDXACB1, METTL15, NOP2, NSUN5, SPOUT1

Identifier: GO:0031167
Parent terms: is a rRNA modification; is a RNA methylation
Child terms with annotated genes: rRNA 2'-O-methylation (1); rRNA base methylation (8)
